Drugs and their targets in the Therapeutic Target Database (DSigDB)
Organism: Homo sapiens
Each line gives the genes, then the name.

inhibitor of PTGS1 -> P-(2'-IODO-5'-THENOYL)HYDROTROPIC ACID
inhibitor of PTGS1 -> CHEMBL104592
inhibitor of PTGS1 -> CHEMBL491088
inhibitor of PTGS1 -> CHEMBL144806
inhibitor of PTGS1 -> CHEMBL265444
inhibitor of PTGS1 -> CHEMBL522624
inhibitor of PTGS1 -> CHEMBL8053
inhibitor of PTGS1 -> (-)-3-O-acetylspectaline
inhibitor of PTGS1 -> 3 beta-O-acetyloleanolic acid
inhibitor of PTGS1 -> CHEMBL361504
inhibitor of PTGS1 -> CHEMBL475545
inhibitor of PTGS1 -> CHEMBL148542
inhibitor of PTGS1 -> Eicosapentaenoic acid
inhibitor of PTGS1 -> CHEMBL501676
inhibitor of PTGS1 -> 4-Amino-N-(4-methylphenyl)benzenesulfonamide
inhibitor of PTGS1; drug s of PTGS1 -> Dihomo-gamma-linolenic acid
inhibitor of PTGS1 -> N-benzyl-N-hydroxy-5-phenylpentanamide
inhibitor of PTGS1 -> CHEMBL76154
inhibitor of PTGS1 -> 4-amino-N-(4-chlorophenyl)benzenesulfonamide
inhibitor of PTGS1 -> protoporphyrin ix containing co
inhibitor of PTGS1; drug s of PTGS1 -> suprofen
inhibitor of PTGS1 -> CHEMBL1240887
inhibitor of PTGS1 -> Imrecoxib
inhibitor of PTGS1 -> (-)-Epicatechin
inhibitor of PTGS1 -> CHEMBL229245
inhibitor of PTGS1 -> BROMOACETIC ACID
inhibitor of PTGS1 -> CHEMBL268738
inhibitor of PTGS1 -> 5-Methyl-3,4-diphenylisoxazole
inhibitor of PTGS1 -> CHEMBL524133
inhibitor of PTGS1 -> 2'-epi-guianin
inhibitor of PTGS1 -> CHEMBL229139
inhibitor of PTGS1 -> Resveratrol Potassium3-Sulfate
inhibitor of PTGS1 -> CHEMBL503641
inhibitor of PTGS1 -> CHEMBL33378
inhibitor of PTGS1 -> 3-Indazolinone, 2-phenyl-
inhibitor of PTGS1 -> CHEMBL452730
inhibitor of PTGS1 -> CHEMBL504541
inhibitor of PTGS1 -> CHEMBL490889
inhibitor of PTGS1 -> CHEMBL470304
inhibitor of PTGS1 -> CHEMBL107938
